PMC5189935-pmed.1002201.s013.xlsx-HR HER2- Amplification-12Q12 ERBB2
Homo sapiens, Enrichr library Rummagene kinases

Study: PMC5189935
Set type: gene sets mined from supplementary tables of open-access papers
Resource: https://rummagene.com/

Genes (12):
ABCD2, ALG10, ALG10B, CNTN1, CPNE8, GXYLT1, KIF21A, LRRK2, PDZRN4, PKP2, SLC2A13, SYT10
